# campomelic dysplasia

Organism: Homo sapiens
Source: GenCC gene-disease validity submissions

Genes (1):
- SOX9 (SRY-box transcription factor 9): definitive (autosomal dominant, ClinGen) PMID:7704017 PMID:7990924; strong (autosomal dominant, Labcorp Genetics (formerly Invitae)) PMID:8894698 PMID:9002675; supportive (autosomal dominant, Orphanet) PMID:20301724 PMID:22051515; strong (autosomal dominant, PanelApp Australia) PMID:20301724; 1 more

Identifier: MONDO:0007251
